# autosomal recessive nonsyndromic deafness 15

Organism: Rattus norvegicus
Source: Alliance of Genome Resources disease annotations
Evidence codes: IEA electronic annotation

An autosomal recessive nonsyndromic deafness that has material basis in mutation in the GIPC3 gene on chromosome 19p13.

Associated genes (1):
- Gipc3 (GIPC PDZ domain containing family, member 3): implicated via orthology, IEA based on GIPC3 (Hsa)

Identifier: DOID:0110470
Synonyms: autosomal recessive deafness 15; autosomal recessive deafness 72; autosomal recessive deafness 95; AUTOSOMAL RECESSIVE NONSYNDROMIC HEARING LOSS 15; DFMB15; DFNB15
Parent terms: is a autosomal recessive nonsyndromic deafness
